Organism: Drosophila melanogaster
Source: Gene Ontology annotations
Aspect: biological process
Evidence codes: IBA biological aspect of ancestor; ISS sequence or structural similarity

Genes annotated directly (2):
- Uros1: involved in, ISS; IBA
- Uros2: involved in, IBA

GO term: uroporphyrinogen III biosynthetic process
The chemical reactions and pathways resulting in the formation of uroporphyrinogen III.
Identifier: GO:0006780
Synonyms: uroporphyrinogen III anabolism; uroporphyrinogen III biosynthesis; uroporphyrinogen III formation; uroporphyrinogen III synthesis
Parent terms: is a porphyrin-containing compound biosynthetic process; is a carboxylic acid biosynthetic process; is a uroporphyrinogen III metabolic process
